Organism: Homo sapiens
Source: ChEA3 tissue library, all tissues
Content: genes co-expressed with the factor in samples of this tissue

Co-expressed genes (300):
DDX21 NAA50 RP11-480G7.2 MRPL3 RP11-798K23.5 STK26 RPL7P31 NPM1 CCT5 CCER1 SNRPCP20 COL6A4P1 TENT4B CUL4A DPM1 KRR1 DKC1 SERBP1 OR7E162P TARS1 TRAV21 PSMG1 PTS TMEM38B TCAIM
WDR36 HSPD1 DENR HNRNPF LARP4 PTBP3 SYNCRIP HSPA14 RUMY4 TFAM NUP153 NSUN2 TRBV6-3 TOMM5 LPCAT4 HCCS USP1 RP11-673D15.9 NCAPG RRAS2 IARS1 TRBV6-6 G3BP1 NIP7 LTV1
TCP11L1 HSPA9 C5orf22 CCT6A PRELID3B QTRT2 WDR43 ARK2N RARS1 CDK7 PSMD12 EXO1 MTHFD2 PCDH8 RP11-90P5.1 MRPL32 GSAP LARS2 NOL11 SLC30A6 THAP1 ACTL6A RP11-151G12.2 SLC25A19 RP11-288C17.1
NARS1 ABCE1 EIF1AX GTPBP4 NIF3L1 PAK1IP1 EIF3E ZNF57 CD55 BUB3 CACYBP RBM27 PPP6C YME1L1 VPS26A HFM1 TSR1 SF3B4 CCDC47 HTR3B EIF2S1 AC104451.2 MATN1 ABI1 ZBTB11
EXOSC3 CHORDC1 NUP58 NOP16 BICRAL CTD-2165H16.3 RAB5CP1 UTP20 CDC6 AMD1 PDCD10 SELENOI CCT8 DEPDC1 NR3C1 RP11-101O6.2 AL109923.1 TMX1 SACK1D NEMP2 NDC1 CHML AC112497.1 RAN RP11-60E8.4
EPRS1 WDR3 FOXO1 FBXO3 UBR2 MAPRE1 SUZ12 SMC4 MAD2L1 GRPEL1 VPS4B LRPPRC MAK16 HEATR1 TDRD7 PSMA3 ANXA7 UTP18 RPE CYCS LYPLA1 MRPS35 RPS3AP23 BZW1P2 SAAL1
RP11-178D12.2 USO1 CLPX TRAJ39 NOC3L HTATIP2 CSNK1A1 NOP58 PCBD2 RP11-249L21.4 EIF3A HELLS CHAC2 XPOT RPP38 SF3A3 CLSPN RRM1 MRPL14 AHCTF1 STAM GOLPH3 SLC38A1 TAF9 WAPL
CNN2P4 EBNA1BP2 RPL22L1 ANAPC1 RBM8A RPF1 CCNC RP13-140E4.1 SRSF7 TFB2M GPATCH4 EIF4B CDV3 REXO2 GMNN RPUSD2 RP11-317N8.4 RP11-693N9.2 BRIX1 RP11-23J9.6 ARHGAP11A SOX14 GMPR2 NME2 MTCO1P19
TEX30 MIS18A NUP107 YES1 MPHOSPH10 RCC1 PA2G4 CH17-164J11.1 HNRNPA1P55 ETF1 IPO7 RAD18 TYW2 CPSF2 LRIF1 BZW1 PRDX3 MTFR2 RFC3 ADSL RP11-316E14.2 RPL23 ST13P21 VCF1 FASTKD3
SLC38A2 AP4E1 IER3IP1 PPP4R3A DNAJC2 TAF4B CCDC86 NOLC1 PUS7 TAF2 LBR AC104076.2 COPB2 VN1R85P CCNB1 CCT4 FXR1 TRIP13 PSMB4 CNOT1 OR51B5 SLC25A5 WDR53 SDHB GSPT1
PPP1CC JPH1 BTF3 DCHS2 GGCT FAF2 ICE1 SPTLC1 API5 GLULP3 PABPC1P1 PFKFB2 PPP6R3 RP11-1223D19.5 RNF138 KCTD4 RP11-244E17.1 PTP4A2 TPM3 PSMA5 FCF1P7 CDYL EIF2S3 PCGF5 MZT1
TRAV14DV4 GTF2H1 PSMC1P4 GBP3 GALNT7 MAGOHB CHMP2B TGIF1 NT5DC1 SRPRB MRPL13 CSE1L HINT1 SLAIN2 XRCC5 MRPL21 GART USP38 PSMB3 UBR7 NFYC COPS3 BMS1 PCMT1 CD2AP

Transcription factor: ATF1 (activating transcription factor 1)
